# oncocytic carcinoma of the thyroid

Organism: Mus musculus
Source: Alliance of Genome Resources disease annotations
Evidence codes: IEA electronic annotation

A thyroid gland follicular carcinoma that is characterized by the presence of large cells with eosinophilic granular cytoplasm and pleomorphic nuclei with prominent, eosinophilic nucleoli.

Associated genes (4):
- Cbx7 (chromobox 7): marker via orthology, IEA based on CBX7 (Hsa)
- Ndufa13 (NADH:ubiquinone oxidoreductase subunit A13): implicated via orthology, IEA based on NDUFA13 (Hsa)
- Psmb9 (proteasome (prosome, macropain) subunit, beta type 9 (large multifunctional peptidase 2)): marker via orthology, IEA based on PSMB9 (Hsa)
- Timm44 (translocase of inner mitochondrial membrane 44): implicated via orthology, IEA based on TIM44 (Sce)

Identifier: DOID:8161
Synonyms: follicular thyroid cancer, Hurthle cell type; Hurthle cell carcinoma of the thyroid; Hurthle cell thyroid neoplasia; oncocytic (Hurthle-cell) carcinoma; thyroid gland Hurthle cell carcinoma; thyroid gland oncocytic carcinoma
Parent terms: is a follicular thyroid carcinoma
